# secretory granule

Organism: Homo sapiens
Source: Harmonizome dataset GO Cellular Component Annotations 2015
Set type: cellular component

A small subcellular vesicle, surrounded by a membrane, that is formed from the Golgi apparatus and contains a highly concentrated protein destined for secretion. Secretory granules move towards the periphery of the cell and upon stimulation, their membranes fuse with the cell membrane, and their protein load is exteriorized. Processing of the contained protein may take place in secretory granules. (Gene Ontology, GO_0030141)

Genes (197):
TREML1, HCRT, STXBP2, GAL, RAB12, FSTL3, TRH, RAB27A, SPACA4, UNC13D, ITGB1, RAB3D, FGG, SCG5, CALR, USP8, STX4, PLA2G2A, HEXB, ATP7A, STX1A, TBXA2R, PLA2G1B, SPAG9, SRGN,
THBS2, SKIL, CAPN11, ZP2, SYT4, CTNNA1, SLC30A8, VAMP7, LOXL1, GNAT3, THBS1, CRCP, CHGB, ANGPTL6, STK31, TBC1D21, DRD2, KLK13, DYNLT4, ADAM15, RAB4B, MYRIP, HPS4, CYBA, SYTL4,
VWF, CARTPT, ARC, ANXA11, LACRT, GLIPR1L1, ANXA3, GHRHR, SLC30A5, CAPZA3, CLU, SNAP23, TSKS, FGB, SPINK5, SPACA9, ACP3, SCG2, SYT7, SLIRP, ATP6V0A2, NAPSA, CDC42, MYO5A, KLK5,
SPAG8, ACRV1, BRCA2, GNAI3, RAB3A, CRHBP, PCSK1N, CTSV, FABP9, LAMP1, TOR1A, CCT6A, STX3, TCP1, PATE4, ASTL, ATP6V1E2, SFTPC, SEMG2, BMF, CEP131, ECE1, OLFM4, SERPINA5, CHGA,
ZPBP, AKAP3, VPS33B, HGS, SYT9, SPARC, ADAM8, SERPINE2, SPACA3, NPPC, EDN1, CPA3, CRISP3, KIT, STX7, TEX22, EXOC3L1, TSSK2, TXNDC8, SV2B, CLCN3, STXBP3, SYT5, IQUB, RPH3A,
RAB7A, RAB13, ELANE, SOD1, POMT1, DENND4C, RACGAP1, ZP3, TFF3, CTSG, LTF, RAB27B, IL1B, SCGB1A1, ACRBP, ARSA, KLK7, MPO, PTPRN2, VAMP3, CLK3, CXADR, ZPBP2, RAB10, RAB11FIP5,
POMC, ITGA1, EBAG9, GARS1, SYT1, PLAT, VPS13A, STXBP1, SNAPIN, SYPL1, COL1A1, CTSH, VEZT, CAMP, NOTCH1, VAMP2, SMPD1, KNL1, RESP18, FGA, SPACA7, ABCA3, HSPD1, GCK, TRIM36,
SLC2A4, VAMP8, PCSK5, AVP, NCF2, NCS1, CATSPER3, ABCA12, FNDC3A, VEGFA, SYT8, OXT, ZP1, SLC18A2, AZU1, TSSK1B, RAB4A, SPESP1, GKN1, SEMG1, CATSPER4, HILPDA

Link: http://amigo.geneontology.org/amigo/term/GO:0030141
